Organism: Homo sapiens
Source: ChIP-Atlas target genes
Method: ChIP-seq peaks within 1 kb of the transcription start site, averaged over public experiments; at most 1,000 genes are listed

Genes ranked by mean peak score (1000):
HSP90AA1, HSPE1-MOB4, HSPE1, HSPD1, XPNPEP3, ST13, HSPA8, DNAJB6, USPL1, HMGB1, PWWP3A, DNAJB1, TIMM21, FBXO15, HSP90AB1, COMMD1, CCT4, CCDC117, DNAJA1, APTX, CHORDC1, DGKE, C17orf67, FKBP4, HSPH1,
STIP1, PGAM5, TRA2B, ABHD3, PTGES3, UBQLN1, HNRNPA2B1, CBX3, PGK1, VIPAS39, AHSA1, PCBD1, EEF1A1, HSPB1, ZFAND2A, LRIF1, ZNF473, VRK3, UBB, MTRNR2L2, TCP1, MRPL18, CKS2, SLC5A3, MRPS6,
MTRNR2L8, HSPA1B, NPAS4, METTL23, JMJD6, MORF4L2, CDK3, XKR7, EIF1AD, BANF1, GTF3C3, RGPD2, RGPD1, PSPH, CCT6A, MTRNR2L9, PTOV1, HSPA9, ZNF337, EIF5, KAT2A, TSACC, CCT3, HSPA1L, HSPA1A,
KANSL1L, RANGAP1, CACYBP, PAPOLA, RAB39A, NUDC, PKNOX1, MVB12A, BST2, CCT7, DSCAML1, MTRNR2L10, CENPA, PRADC1, IL32, CLU, SPR, SERPINH1, CCND3, SERINC4, HYPK, RGS2, CCT5, ATPSCKMT, AGT,
HSPA4, IQSEC3, RBM23, ZNF83, DEDD2, BAG3, PLOD1, NOP58, PDE6G, AZIN1, ADCK5, HSPA4L, TPD52L2, ACOT7, DONSON, RHBDD2, DNAJB2, CELSR3, MTRNR2L6, CGAS, MAT2A, UBFD1, EARS2, OAZ1, ZNF747,
M6PR, KLRG1, BAG2, ZHX2, P4HA2, BCO2, NUTF2, CENPT, HTR5A, UBE2B, CDKL3, HSPA6, TPT1, CCNG1, MYC, TYW3, CRYZ, SHC1, RHBDD3, EWSR1, CKS1B, L1CAM, PDCD1, C15orf40, UBE2D3,
TCTN1, MLH1, EPM2AIP1, DNAJB4, KLHL18, KIF9, EPHA10, COPS7A, TRMT112, PRDX5, STRAP, RPL39, NXT2, ELOVL5, TUBGCP3, CCL20, SPATS2L, TMED5, PRKCSH, HPD, CCDC18, ODAD3, DNAJB5, MTRNR2L1, N4BP2L2,
RAB37, CAMK2G, HIKESHI, SRSF5, SNX3, GLRA1, APOH, UBC, WDR89, NUDT9, PPID, KIF1C, INCA1, MTCH1, IER5L, ABCC5, SLC45A4, EIF2B5, ENGASE, TPD52, BMS1, ZNF227, POFUT3, EIF3CL, EIF3C,
CCT8, PARK7, RANBP3, MT2A, SOD1, ZHX1-C8orf76, ZHX1, MAOB, METTL21A, SUGT1, ANKAR, MBOAT2, HSF1, BOP1, LRATD2, ASPH, FGFBP3, ALDH1A2, NBPF14, EIF4A2, ME1, DSE, DIXDC1, CPLX2, DMAP1,
SARAF, SLC7A6OS, PRMT7, PRIM2, ZBTB35, ATL3, ADK, NEIL2, SYT8, RBM12, CPNE1, RMND5A, MATCAP2, ANLN, PRMT3, RAN, GPBP1, TSPYL4, VPS13C, NTAN1, PNN, GCFC2, ZNF428, KDM3A, ZNF600,
KLHL25, RALY, DFFA, LEMD3, CLN3, JOSD1, ZBTB38, SPINDOC, ITGB1BP1, CPSF3, AP3M1, SRARP, EFCAB13, SPHK2, RPL18, SST, DYNC1I2, SNAP25, DNAJC11, TM2D3, MOGAT1, HSBP1, CDIP1, HEMK2, ERGIC1,
FXR1, KDM4C, ASGR2, TOMM34, ANKRD36, SPECC1L, SORBS1, ODC1, SNAP23, ERCC5, ATP5F1A, EVI5, SH3KBP1, SRP19, JAK3, VAMP4, ABCA3, POLE3, C9orf43, JUN, KNTC1, SLC39A3, PMVK, HES6, DDX1,
HES3, METTL16, POFUT4, PRMT5, PRMT2, CSRP2, MAPK8IP2, PMS2, CYB5R4, AIMP2, GRTP1, DENND1A, LCLAT1, ANXA7, UBR2, NPRL3, SRP68, GCKR, HIBCH, CHGB, SENP1, PFKM, UTP11, RNFT1, PITPNB,
P4HA1, CCDC102A, WDR36, PKN3, E2F6, GPHRA, NBPF10, HSD17B7, RFC1, PIP4P1, AJM1, VCL, SESTD1, KIFC3, FAM13A, GPR6, CAP2, NEK3, CCNL1, ZSCAN31, STK40, SDHA, CCDC127, NBPF19, EEF1G,
POLE4, HDAC2, DIABLO, CDK5RAP2, NDUFAF5, ESF1, DTX4, ISY1-RAB43, ISY1, BARHL1, PGAP2, PCNA, MYO7A, SDHAF2, CPSF7, DGAT1, ANKRD36C, DNAJC9, LSM14A, FTL, SLC12A5, DHDDS, PLA2G6, PLK2, SCGN,
LRP2BP, LMAN2L, ANKRD37, ERGIC3, ASPSCR1, TXNDC9, EIF5B, SURF4, TPM1, NPPB, HPCA, VPS29, RAD9B, PPP1R3C, CRNKL1, CFAP61, MXD1, GPN1, CCDC121, POLQ, NFKBIZ, ASXL2, TMPO, HMGA1, ACER2,
EPM2A, VRK2, DTD2, DHRS12, NUP50, AXIN2, ZNHIT1, PLOD3, NBPF1, HECTD1, NEMF, MRPL48, MORC4, S100A14, POLR1F, C3, CYP19A1, CASP7, CLK1, RBM28, SULT1A4, SULT1A3, VPS13A, UBR7, MAPRE2,
GON7, FANCL, FAAH2, BLTP1, RBM34, PTP4A2, MOCS2, STAG2, ZFYVE27, TRIM44, SELENOW, CASS4, SNX33, ZNF69, KRT36, SNRPB2, SLC52A2, RSPH3, RNASEH1, ITGB3BP, IGF2R, FBXL6, EFCAB7, PRDM10, NUFIP2,
MTHFD2L, OTULIN, H3C3, SLC51B, MFF, GINS1, DHX34, H4C12, CPE, SLC25A21, MED31, C17orf100, RNF130, LMCD1, RRP1B, NHEJ1, MOB4, LDHA, HSF2BP, ZNF628, SPHK1, SLC25A10, CHID1, SNF8, DNAJA2,
CHCHD10, ZNF761, LRRC61, GDAP1L1, ACTR3C, MRPL3, TMEM254, KIF2A, AKAP11, SERPINA10, DMTN, ZNF701, KANSL3, GSTA4, CKLF-CMTM1, CKLF, PPIF, MRNIP, MMP24, AATF, POLDIP3, HIRIP3, RAE1, WTAP, SOD2,
UGT2A3, TMEM186, PMM2, GINS3, ATP8B3, ARL6IP5, MAP4, RPL31, PTGR2, NOD2, IKZF5, ACADSB, ANKRD12, TSEN2, H1-2, TAF7, RPS29, NPRL2, CYB561D2, TINF2, SHH, RCC2, HDAC4, SPATA6L, LOC388282,
SACK1D, ZCCHC7, PRORP, PPP2R3C, PGAM1, NANP, CEP295, SMG8, RTN4, RFPL2, CPB2, ZNF451, LGR5, NFX1, DCLRE1C, WDR74, TBC1D7-LOC100130357, TBC1D7, SMC5, FGD4, TM9SF1, SMG5, CCT2, WHRN, RBM18,
MRRF, RMP64, MCM6, MOGAT3, KATNA1, HYAL4, FBXL14, PDK1, NGRN, NFKBIA, DHRS2, PTPRN, ITPRID2, FNBP1, BFSP1, SPAG4, EBNA1BP2, CFAP57, TEX14, RAD51C, DLG5, ANXA11, TSPYL1, MSI2, MVD,
STX16, JMJD1C, TSR1, SGSM2, PLAGL1, PIK3R1, MITD1, MICB, LTV1, BAIAP2, USP8, IFT56, VDAC2, PACS1, CPNE9, RTKN2, RPAIN, NUP88, NKIRAS2, NAA16, MTRF1, DNAJC7, MERTK, DYNLL1, DDX56,
CYP2R1, ACHE, MKNK2, GRM1, RPL29, PKP1, NOC3L, GPHRB, TMEM98, MGMT, ANKRD46, NRSN1, WDR35, MEAF6, CPOX, ZNF84, TOMM20L, SLC3A2, SACM1L, RANBP2, NFE2L1, ST3GAL3, RFESD, COX16, CIDEC,
CPQ, AP1G2, NFATC3, GTF3C4, DDX31, BANP, ZNF248, PDE1C, ESYT3, TICRR, SCAND1, PLAU, GJA10, FAM227B, DTWD1, EPB41L2, E2F3, ARHGEF26, MED23, LY96, CADM2, VGF, TMEM259, NADK2, GTF2A1,
ISM1, ACBD6, UBE2V1, TPRKB, TBC1D32, PCCB, KLHL12, SELENOK, ANKRD36B, NMI, USP14, TIAM2, STAT1, SLC16A3, EEIG1, TMEM95, RABGGTA, PARP2, MTDH, CHRNA5, ARL17B, ARL17A, SPATC1L, PIK3R3, NFU1,
NDUFA12, SCAMP5, PMPCA, ENTR1, TNFRSF10D, RBM26, MLXIP, CPEB4, ATP2C1, CUL5, CCDC92B, ANAPC7, MGST2, HS3ST2, CWF19L1, NUP62, IL4I1, ATF5, ANXA4, AAK1, NR2C2, RC3H2, FANCG, DPY30, CPNE2,
AP4E1, ZBTB20, PASD1, NKRF, STMN3, SFXN4, PDHB, PACSIN2, NR1D1, CDCA7, MRPL53, LYSMD3, VPS25, SAYSD1, TCEA2, OLA1, INTS8, CDK18, SMAD5, PRLR, ENOSF1, C17orf75, NDST2, FAM149A, DDX60L,
QNG1, ACIN1, MRPL33, FBLN7, SFXN5, PCK1, SIRT4, NUDT15, ZBTB11, SUGP2, CCDC107, ARMC6, TMEM181, PHF10, NEURL2, GZF1, CTSA, ACYP2, IDNK, CPD, TRAF2, TACO1, GNPAT, FSAF1, SH2D4A,
C19orf53, SIAH2, POLR3E, POLR3B, PNMA1, ZNF436, MSH5, MICA, KIF21A, EIF2D, CERS6, ADGRA3, TTI2, HNMT, AP3B2, ANK1, PMAIP1, NT5C2, GDF7, G2E3, ABCB6, RUFY2, NR2F2, HEBP1, H1-5,
CFLAR, CDK2AP1, CABCOCO1, YBX1, PAQR4, LINGO3, C10orf88, POGK, TPP1, TBX6, SLC1A4, CNTRL, C5, RIOK2, PARG, LLGL2, HLA-A, TANK, NDUFS7, MRPL45, IMPDH2, AOX1, ABCB1, EIF2S2, DYM,
METTL3, MARCHF4, IKZF3, ELK3, DICER1, CLK4, ZNFX1, PRDX1, OGDHL, COL4A6, COL4A5, CFDP1, TRMT6, SRP14, OPA1, OMA1, MCM8, LYVE1, ING5, DAB1, XKR9, UTS2R, TNNC2, TMEM131, TAMALIN,
LOC110384692, LITAF, LACTB2, JADE1, GCGR, C4B_2, C4B, C4A, ATIC, SGPL1, MGA, FAM107B, TOP3B, RPIA, LOC112694756, FGD3, DNAJC6, ZC3H14, TMEM70, SPOP, SLC2A4, SGTA, PRDX6, KIF23, CTSZ,
CSTF1, AURKA, VPS28, TEX22, HBQ1, ADO, ZNF483, TACC2, LAP3, USP48, SULT1A1, SLC39A1, SHMT1, MRPL1, GLS2, GABPB1, CREB3L4, CREB3L3, CISD1, SLC25A36, RRP7A, MRFAP1, C12orf57, TCFL5, RBL1,
NSA2, GFM2, FUT6, CCDC71, CALM2, ALKBH3, ZNF891, ZNF10, STAT6, POMT2, PIGH, MRPL44, MALT1, GSTZ1, BPTF, SLC39A6, POLI, EPCAM, DUS3L, CXorf58, STAT5B, H2BC8, H2AC8, H1-4, DNAH3,
XRCC5, TPH2, SUCO, SRRM3, INSR, CEP135, PLEKHM3, PECAM1, NME1-NME2, NME1, EAPP, CES1, ATAD3A, RIF1, RAD54L2, PDIA5, OXNAD1, NOCT, GNAS, DUSP7, DPH3, DEF6, SH2D6, SFT2D3, PIAS2,
PCSK9, LYRM1, LRG1, KATNAL2, IARS1, CDK5RAP1, SF3A2, PLEKHJ1, PGF, INTS12, GSTCD, C11orf91, SAMD8, PPP2CB, PPM1K, NBPF20, ETNK1, CWC25, TRDMT1, DYNLT4, NDUFS3, KBTBD4, H4C3, DNTTIP2, DIS3L2,
ZNG1A, BTBD19, ZCWPW2, SRSF6, RFK, REX1BD, PDCD11, OTUD5, NBL1, CTTNBP2, AZI2, ATP5MK, ZBTB8B, TRPC4AP, PKLR, PDP2, H3C2, GNB1, CD55, BRMS1L, AP3S2, PPME1, GOLGA8A, FBXW2, VCF2,
COQ8A, C2CD3, B4GALT7, VPS26B, NCAPD3, GTF2H2C_2, GTF2H2C, ZNF148, TMEM263, TMEM169, TM7SF3, RHOG, PECR, PAAF1, FBXL5, CPN2, COA4, CCNB1, PRRC1, NMNAT1, MT1E, MGAT1, LZIC, COPS7B, AIP

Factor: HSF2 (heat shock transcription factor 2)
